Organism: Homo sapiens
Source: Harmonizome dataset CTD Gene-Chemical Interactions
Set type: chemical
Association: gene-chemical associations by manual literature curation
Measurement: association by literature curation

Genes (11):
- CFTR (CF transmembrane conductance regulator)
- CASP3 (caspase 3)
- SCNN1A (sodium channel epithelial 1 subunit alpha)
- SCNN1G (sodium channel epithelial 1 subunit gamma)
- RTKN (rhotekin)
- RHOA (ras homolog family member A)
- AKT1 (AKT serine/threonine kinase 1)
- CREB1 (cAMP responsive element binding protein 1)
- BCL2L11 (BCL2 like 11)
- SCNN1B (sodium channel epithelial 1 subunit beta)
- CFL1 (cofilin 1)

Gene set: 8-((4-chlorophenyl)thio)cyclic-3',5'-AMP
Link: http://ctdbase.org/detail.go?type=chem&acc=C015929
